# regulation of cytokine biosynthetic process

Organism: Homo sapiens
Source: miEAA, miRPathDB GO Biological process mature

microRNAs (7):
- hsa-miR-146a-5p
- hsa-miR-146b-5p
- hsa-miR-187-3p
- hsa-miR-21-5p
- hsa-miR-29a-3p
- hsa-miR-29b-3p
- hsa-miR-487b-3p
